Organism: Homo sapiens
Source: miEAA, miRWalk GO mature

microRNAs (57):
hsa-let-7b-5p, hsa-let-7e-5p, hsa-miR-100-5p, hsa-miR-106b-5p, hsa-miR-124-3p, hsa-miR-125a-5p, hsa-miR-125b-5p, hsa-miR-1296-5p, hsa-miR-1301-3p, hsa-miR-130b-3p, hsa-miR-130b-5p, hsa-miR-140-5p, hsa-miR-145-5p, hsa-miR-148a-3p, hsa-miR-149-5p, hsa-miR-150-5p, hsa-miR-155-5p, hsa-miR-16-5p, hsa-miR-17-5p, hsa-miR-181b-5p, hsa-miR-181d-5p, hsa-miR-182-5p, hsa-miR-183-5p, hsa-miR-192-5p, hsa-miR-193b-3p,
hsa-miR-194-5p, hsa-miR-197-3p, hsa-miR-200b-3p, hsa-miR-200c-3p, hsa-miR-21-5p, hsa-miR-222-3p, hsa-miR-23a-3p, hsa-miR-23b-3p, hsa-miR-24-3p, hsa-miR-25-3p, hsa-miR-26a-5p, hsa-miR-26b-5p, hsa-miR-30a-3p, hsa-miR-30c-5p, hsa-miR-320a-3p, hsa-miR-324-3p, hsa-miR-335-5p, hsa-miR-342-5p, hsa-miR-34a-5p, hsa-miR-374a-5p, hsa-miR-429, hsa-miR-484, hsa-miR-615-3p, hsa-miR-650, hsa-miR-671-5p,
hsa-miR-7-5p, hsa-miR-769-5p, hsa-miR-877-3p, hsa-miR-9-5p, hsa-miR-92a-3p, hsa-miR-93-3p, hsa-miR-935

microRNA set: GO0000123 histone acetyltransferase complex
